Organism: Homo sapiens
Source: ChEA3 tissue library, fibroblast
Content: genes co-expressed with the factor in samples of this tissue

Co-expressed genes (300):
TBL1XR1, CSNK1A1, PTEN, DPYSL2, C6orf62, CAPZA1, CACUL1, CHP1, BICC1, RAP2B, SEC22B, TOR1AIP2, ARID5B, FNIP1, TSPYL1, PDS5B, CAGE1, SLC39A9, RGPD5, PIP4K2A, PPP1CB, LSM12, DNAJC3, EIF2S3, MIER1,
SRSF6, CTTN, AEBP2, HSP90AA6P, UBE4A, AXL, SPCS2P4, STRN3, UTY, RP11-111F16.2, DGKB, DMBT1L1, EEF1GP1, ZDHHC8BP, ARF6, TOB1, TCERG1L, KCNC2, SFTPB, EIF4EP2, ZFX, PCDHGA8, TXLNA, MARCKS, PAFAH1B2,
RP11-288E14.2, EEF1A1P25, ZNF516, THUMPD1, RP11-9D8.1, SLC25A5P1, RP5-1000K24.2, RWDD2B, DDAH1, LYL1, RPS16P9, RP11-85G20.2, FAM114A1, MDS2, RP11-64K7.1, ITCH, FTL, RBMS3, SAR1A, EYA3, AC156455.2, GGT6, RGS13, HYAL4, RP11-362F19.2,
DCUN1D1, PPP6R3, URGCP-MRPS24, RP11-611O2.3, TLK1, GLTP, RAP2C, PSME2P2, MOB1A, FOS, NBPF17P, MLXIPL, CRTAM, FTLP2, RP11-234B24.6, TSC1, PIGR, PON3, SMU1, EEF1A1P36, FUT6, NCMAP, EEF1A1P26, ZC3H11B, CFAP97D1,
CIBAR1P2, GLRA3, RPL36AP15, CYP4V2, SUGT1, TBC1D24, ACSM3, TRA2A, IAH1, DCUN1D4, NUDT19, FBXO36, ATRX, MEIS1, FMO5, EEF1A1P2, MAPK1IP1L, PRORY, MTPAP, FTLP5, BLOC1S3, RPL7P18, RPL5P8, NR1I3, SAT1,
PTPN7, GLRXP3, RP11-278L15.6, LIN7C, PDXDC2P, RAET1K, RPS23P2, RBBP4P1, AC006386.1, AC012005.1, RSPH10B2, RC3H1, CIROZ, ATP6V0D2, CYP3A43, TMEM33, FRRS1L, USP22, THRAP3, ZNF662, RSPH10B, FAM153B, RP11-247I13.3, ZNF451, SRGAP3,
PPP2R5C, TMEM263, CFAP263, CHD9, AC079834.1, RPL19P18, DNAH7, PRSS40A, GAPDHP74, RPL3P8, PSG10P, NAPG, SLC22A11, LCLAT1, CYP2B7P, MORF4L1, WHAMMP3, YWHAQP5, RP11-778D9.4, ARHGDIG, CD44, ABCA13, TULP4, ANKRD36BP1, AC018738.2,
TAPBP, NPM1P51, RP11-264F23.1, ANKRD45, ANXA2P1, STAT2, SEC14L4, INSL6, EML4, COLGALT1, LILRA6, NYAP2, AC108059.1, GAPDHP64, SLC47A2, SAMD8, LAP3P2, COL28A1, MIDEAS, FBXW10, ZNF91, STK32A, ELMO1, ZBTB43, CD28,
TMEM239, BNC2, PCMTD2, ADH4, RP11-466F5.6, MZB1, FBXW7, LDHBP2, RPL21P2, RNF222, EEF1A1P8, MED28P4, SEC31A, CLEC4M, TRIP11, CTD-2301A4.3, ZNF286A, SH2D6, TMEM41B, CEACAM22P, KPNA6, HECA, DELEC1, ODR4, AP002962.1,
RERG, IARS2P1, RP11-665C16.9, EIF4E, C2orf80, ARL11, CDC42BPA, RP11-407P2.1, FKBP1C, CATIP, SOCS5P4, IQCH, SNRPEP2, DHRS3, PHACTR2, BNIP3L, PAN3, EIF1AY, AC067945.3, DST, CFAP107, SULT2A1, RPL21P129, PLA2G2D, GAPDHP2,
EDEM1, CTD-2158P22.1, RP11-330L19.2, CEP350, PTH2R, RPS6P20, SV2C, OR2A7, ETNK1, POTEH, DOCK5, LCOR, MDM2, RP11-809N15.3, PHYHD1, SERPINA10, RPL7P12, CDH17, APOC1P1, STRC, SLC14A2, TMEM105, SAR1B, ARRDC3, CAMK2D,
SRPRB, CCL22, PDE6A, RAB21, EEF1A1P34, PXK, PRXL2C, NUDT3, ZNF665, DEPDC4, PDE6C, EYS, RP1-179N16.3, FOXL2NB, VWA5B1, PTBP2, IL23R, MPIG6B, ACTG1P18, CTB-134H23.3, C1orf198, RP11-44F14.1, OTUD6A, MKRN9P, SLC39A11

Transcription factor: ZNF518B (zinc finger protein 518B)
